Relations of Homo sapiens CEMIP in curated interaction databases, through Pathway Commons

CEMIP interacts with BTNL2 (BioGRID) [PMID 33961781]; CBLN4 (BioGRID) [PMID 33961781]; CFC1 (BioGRID) [PMID 33961781]; DCUN1D1 (IntAct/BioGRID) [PMID 21145461]; DNAJB9 (BioGRID) [PMID 33961781]; DNASE1L1 (BioGRID) [PMID 33961781]; FBXO2 (BioGRID) [PMID 33961781]; HSPA8 (IntAct/BioGRID) [PMID 30021884]; MFAP4 (BioGRID) [PMID 33961781]; PLXNA2 (IntAct/BioGRID) [PMID 12421765].